Organism: Caenorhabditis elegans
Source: WormBase phenotype annotations

Genes whose perturbation gives this phenotype (2):
- acy-4 (adenylate cyclase): (allele) WBPaper00041364
- T01C2.3 (ncRNA): (allele) WBPaper00041364

Phenotype: food dependent growth variant
Animals exhibit variations in growth rate or the outcome of growth in response to food compared to control. In C. elegans, animals exhibit an increase or decrease in growth rate depending on the type of bacteria they are fed.
Identifier: WBPhenotype:0002195
Parent terms: is a response to food variant
